Organism: Homo sapiens
Source: DGIdb

Targets (9):
- RARG (retinoic acid receptor gamma): agonist; ChEMBL, GuideToPharmacology, TEND, TdgClinicalTrial
- BDNF (brain derived neurotrophic factor): NCI
- RARA (retinoic acid receptor alpha): agonist; ChEMBL, GuideToPharmacology, TEND, TdgClinicalTrial
- RXRG (retinoid X receptor gamma): TEND, TdgClinicalTrial
- RARB (retinoic acid receptor beta): agonist; ChEMBL, GuideToPharmacology, TEND, TdgClinicalTrial
- USP1 (ubiquitin specific peptidase 1): DTC
- RAB40B (RAB40B, member RAS oncogene family): TTD
- RXRA (retinoid X receptor alpha): TEND, TdgClinicalTrial
- RXRB (retinoid X receptor beta): TEND, TdgClinicalTrial

Compound: ADAPALENE
